PDK1 (pyruvate dehydrogenase kinase 1)
Homo sapiens, KEA3, prePPI library

Content: binding partners predicted by PrePPI

Interacting proteins (169):
IDH3A, SUCLG2, USP4, ZNFX1, GPI, MYC, SCAF8, PRKAB1, RPS6KB1, GCLM, CDC27, MCCC1, RASA1, COG4, MTOR, SNCA, DPH5, CSNK2A1, SRR, PDK3, AKT2, NSFL1C, G6PC2, HSP90AA1, ACOT12,
VAV3, DLAT, ACO2, ACLY, GCK, TCERG1, SLC25A16, PDK2, RBP4, APP, PDPR, PYCR2, RASSF8, FYN, FBP1, SUMO2, PIK3CA, ABI1, PRKAG1, SRC, ACACB, EIF2AK3, TGFBR1, ARPP19, GRB10,
PDHA1, LDHA, NNT, MKNK1, RIMS1, HSP90AB1, IDH1, MORC4, NR1H3, PPFIA4, MAN2A1, FPGS, TPI1, STAT1, HMGN1, SRCAP, ATG4A, VWA8, STXBP2, EP300, TNK2, SGK3, TDO2, SDHB, STIP1,
VKORC1, SUCLA2, GSK3B, RAB5A, NECTIN3, PGM3, ACACA, EGFR, GPT, ABI2, PTPN11, GRK2, VAV1, RALGDS, ATP5F1B, FH, ILKAP, MTHFSD, HLA-B, SPG7, RPTOR, YWHAZ, SDHA, DLD, PRKAA2,
NRBP2, AKT1, PDK4, ENO1, PPARA, PPARGC1A, HLA-DPA1, CRKL, EPAS1, PDHB, CELF2, JAK2, BCKDK, LYN, PDP2, PRPF40A, IRS1, YWHAQ, MAPK1, ABL1, DLST, PDHX, INPPL1, PPARG, SDHD,
PCNA, COL4A5, PRKAG2, YWHAE, CAND1, STAT5B, HSPA4, SIN3A, SGK1, SPTA1, MDH2, TRIM47, NR1H2, PKN1, GRB2, SOCS1, PKM, CRK, G6PC1, PFKFB1, ENO2, XRCC6, PRKAA1, YWHAB, PDXK,
MLYCD, KAT2B, PDP1, LAMTOR5, STAT3, CDK2, PTGES3, PKN2, SDHC, ACTN1, HIF1A, SDHAF3, OXLD1, PRKDC, SHC1, MYH1, MAPK14, PDK1, CCDC93
